Organism: Rattus norvegicus
Source: miEAA, miRWalk Pathways mature

microRNAs (2):
rno-miR-128-3p rno-miR-146a-5p

microRNA set: P04375 5HT3 type receptor mediated signaling pathway
